Organism: Drosophila melanogaster
Source: Gene Ontology annotations
Aspect: molecular function
Evidence codes: IBA biological aspect of ancestor; IEA electronic annotation; ISS sequence or structural similarity

Genes annotated directly (1):
- l(1)G0196 (lethal (1) G0196): enables, ISS; IBA; IEA

GO term: 5-diphosphoinositol pentakisphosphate 1-kinase activity
Catalysis of the reaction: ATP + 1D-myo-inositol 5-diphosphate pentakisphosphate = ADP + 1D-myo-inositol bisdiphosphate tetrakisphosphate.
Identifier: GO:0033857
Parent terms: is a diphosphoinositol pentakisphosphate kinase activity
